# STX18-IT1

Organism: Homo sapiens
Source: Enrichr library lncHUB lncRNA Co-Expression
Set type: genes whose expression correlates most with the named gene across public RNA-seq samples
Resource: https://amp.pharm.mssm.edu/lnchub/

Genes (100):
BRWD1, POU5F2, ELOA3BP, ANKRD36B, CLHC1, TAS2R50, TVP23C, WDR74, ELOA3DP, SPRY3, VPS13C, TAS2R19, DNAH6, FAM227A, ZNF782, RP1, C6orf163, ZBBX, ZNF124, NOTCH2NLA, TAS2R3, ZNF678, DNAH12, TAS2R13, KCNRG,
TAS2R31, ZBED6, ZNF518A, ADAM20, DCDC1, ULK4, OR2M3, KIF27, AGO3, TAS2R30, RGPD6, UBN2, DNAH14, WDPCP, KMT2C, WDR49, TSGA10, ZNF460, INO80D, TEX50, EBLN2, SMG1, KIAA0825, SHPRH, GCNT7,
SPATA12, TAS2R46, FRYL, SPATA6L, TYW5, DTHD1, GPR18, ALMS1, ANKRD61, MBD5, ATAD2B, CPLANE1, CEP83, DGKH, SPDYE16, PBOV1, ADGB, FSIP2, GPR52, PRSS48, MAK, VPS13B, ZNF451, GDAP2, RESF1,
BIRC6, FRMPD2, LRRIQ1, CFAP54, ZNF407, CFAP47, SPDYE5, PHC3, ANAPC4, REV3L, INTU, OCLM, TNRC6B, RFX3, DNAH7, SLC60A2, USP34, LCOR, USP45, ZNF852, HAPSTR1, ANKRD36, TAS2R4, RC3H1, AKAP19
